CDK2 (cyclin dependent kinase 2)
Homo sapiens, KEA3, STRING library

Content: functional partners from STRING

Associated proteins (3299):
CCNI, BOLA2, DNAI7, CEP63, ID1, ALYREF, PRKACA, NEK3, STK17B, CUL3, ARHGAP11A, STN1, AARS1, BLNK, PRIMA1, PPARA, DUSP12, TERF2, PIWIL2, CYP21A2, CSF2, LDHB, PSEN1, ANKRD24, NAXD,
H4C1, AMN1, AIRE, KIF18A, NQO1, TMTC4, HMGA1, DCLRE1B, LRRC9, TRIB3, WDR17, PRDM16, DSG2, CHD6, CSF3R, SMC3, PTPN14, TNFRSF10A, VIM, AP1G2, IFNG, TANC1, FLT3, CTSA, CCT4,
PSMD9, HSF4, SOCS1, EIF3A, INSR, GINS1, PDLIM3, OCM2, PTPRM, PLAUR, ANKS1A, MSH4, SHC1, CENPM, CEP135, PPIA, RHOA, ARHGEF3, FBXW2, H3C2, WT1, PITPNM2, STK17A, THY1, SGK3,
TBX5, MTA1, XRN2, ASB9, CD34, FKBP8, PRKAR2B, ASB11, RAD9A, RPL5, HAS2, AKR1B1, CDCA5, CELF1, CDK2AP1, MYH9, CD44, PSMB3, MAP3K2, WDR38, TBK1, MIB2, CLIC1, PCNT, BANF1,
CSNK2A3, CCNE2, HCK, YWHAQ, CD40, IGFBP3, CENPA, CAPN11, CREB1, CDC45, CTNND1, CASP6, SEM1, MEIS3, ERC1, BRWD1, ZCCHC17, STYXL2, ARHGEF1, RB1, CASP9, RARA, GZMB, BTG3, PSME1,
SNAPC4, DNAH5, WWP2, EIF4H, SCAPER, XRCC1, BUB1B-PAK6, TAF1, ZNF148, A1BG-AS1, ERAS, SEPHS1, PRKAR1B, DDIT4, RFC5, COQ5, SKP2, POT1, NUCLEOLIN, PRKCH, ANKRD62, ANKRD61, MSH5, PDGFRB, LPIN3,
CCT6A, DIRAS1, AFF1, DNAH1, CUL4B, PDS5B, UBXN7, SMAD9, SMARCAD1, STK32A, MYB, DUSP26, RAD54L2, CDC14B, CPAP, NFATC1, PLA2G6, B2M, TFAP4, BIRC5, DLG1, HLA-C, GRIN2B, GDPD3, SSTR5,
NFKBIE, BRMS1, RORC, KNL1, LDLR, MYH8, MAD1L1, PHKG2, PLEK, TRA2A, CSK, TNS4, SCN2A, NKX3-1, RECQL5, NOBOX, KAT7, CNTD1, SYNPR, FBXO6, SOX4, FOXK1, CTDP1, EIF1, JAK2,
KRT8, RRM2, EID2, FOXJ1, SORBS1, ASB6, ALPL, SYNRG, BCL2, PTPA, ARHGEF28, RPS6KB2, PIAS3, POLE2, KIF26A, EDN1, MT1M, SSH3, ARHGAP27, PRDM10, MEN1, RABGEF1, SPDYE4, PSMC3, TPX2,
ATG7, ASB12, MZF1, NEIL3, ABI3, NEDD1, LGR5, TMEM132D, H2BC5, ARHGAP29, FBXL4, TPST1, CDCA8, DYNC2H1, CD5, PA2G4, OXSR1, LNX2, SORD, MAP2K2, PTPRB, TTC8, MAST1, MED28, CDK6,
HYOU1, FOXF2, PITX2, BUB3, OTUD4, SAG, GRAP2, CDC26, TTC33, SMARCC1, HSD17B8, PMEL, RBBP4, CUL2, CENPU, CAPN13, TRIB1, ERCC6L, TUBB4B, FBXL13, IRS1, FKBP7, RHOC, IRF1, FGF7,
SSH1, RICTOR, PPP1R8, CD28, APEH, HLA-B, NCAPH, STMN1, NGFR, RRM2B, DUSP3, UBE2E2, FMN1, CERS2, DDX59, ASF1A, RUNX2, GDPD1, LRP5, BCL2L1, EIF4B, CDK14, TWSG1, ABI2, IL3,
DBF4B, CHUK, ANKRD36C, RESP18, KIF20A, RHEBL1, GINS2, RIT1, HSPB3, RALB, FOXD2, RNF17, LIN9, ATAD2B, LIF, MSTN, CDK12, HDAC2, CXCL8, PHC3, POLD1, GSTM3, PKD2, KIF5B, HDAC1,
DLL1, IGF2R, DUSP6, PHGDH, PITPNM1, BAHD1, PPM1B, ASPM, REV3L, RHAG, TLR9, ANAPC15, GNL3, DMWD, SDHC, HDAC3, NXT2, UAP1, TBCE, FANCA, ANKLE1, ESPN, GADD45G, RASSF1, ANXA5,
SPDYE2B, EIF4A1, FBL, FHL5, PPM1A, SGO1, TUBB4A, PLK4, POLR2A, KIF13B, MITF, SLC2A12, EEF1A1, GCG, UNCX, RAX2, ESYT1, EWSR1, CDK19, ANAPC2, USP37, CETN2, ATAD2, TNFSF4, CDC16,
PSMD14, SLC13A2, H4C4, UNG, PSMD13, PKD2L1, PRKCZ, HUWE1, RBMS2, CAND1, EGF, REC8, BRMS1L, UBE2R2, IRX1, TJP1, TERB1, DND1, KAT5, RNASEL, SNRNP40, PIWIL4, OGA, PPP2R2A, TEX11,
RALYL, SACK1D, COPS5, IMPACT, SOD1, RPTOR, ALX3, AGO2, TP53BP1, LGALS4, NKRF, RAD18, RPL27, PRKAA1, MT1B, DNM3, PLS1, FANCM, TRAF6, DDX18, ESCO1, APP, DAPK2, ANAPC11, CASP4,
SLMAP, GRN, TES, NCOA2, GGA3, SSH2, CRTC2, SRCAP, ACTN3, TPM3, YWHAE, E2F2, CYP3A4, ANKRD35, MUC1, GINS4, GRID2IP, BMP2, PLA2G4A, HLA-A, SHH, CDH13, UBE2H, JUN, PTPN21,
FKBP4, FEM1C, RAB12, SHMT1, GAPDH, SRSF12, NPAS2, HLA-G, RRM1, ANKRD36B, PRDX2, PAX2, NUSAP1, CCND1, CFAP44, RPAP3, MAPKAP1, TRRAP, PIWIL1, TBX21, NFATC2, WNT3A, MT3, MED13, DAAM1,
ACTN2, TCP1, DNAAF1, CHD1L, MRAS, BCL6, ESRRB, CKAP2, PRRX1, RHOXF2B, H4C14, TRAF7, ZBTB16, CDK15, XRRA1, EIF2S2, DNAH10, FOXE1, SUFU, PTPRZ1, FAM111B, UGP2, MAP3K1, CAMK1, PAX5,
PRMT5, GAS7, NPM3, NCOR1, MAP1LC3A, MAPK10, NDRG1, RUNX1T1, BOLA2B, SSRP1, GEM, PSMA1, BHLHE40, TNFRSF13C, MEIS1, NR4A1, H2AC21, SOX10, GPCPD1, ERCC1, LIG3, PMEPA1, EPRS1, FLI1, KPNA3,
MCM8, POU5F1, HERC2, MMP7, SMAD3, CEP192, CAMK4, ACVR2B, FOXP2, MAPK4, PPARG, IFIT5, SENP1, FOXO6, TEPSIN, ING4, MDM4, GTPBP4, GSC, CCNL1, DDX21, CSTF1, GATA6, VARS1, PITPNA,
LIMA1, CARD14, GLI3, FOXL1, XPO1, MYLK4, PALS1, GPX8, TRIP12, FHDC1, NDC80, CNTROB, RTF1, CHD5, PRIM1, DPRX, GDPD2, PTPN18, DAZL, DNTT, APEX1, DNAH8, RNF8, STIP1, TLR6,
PAPOLA, IRX5, MCM5, GFI1, CCNG2, SUPT16H, TST, CDC25B, ELOC, AXL, TPM1, LRRC49, PPP3CC, KRT18, LRRC15, RAX, DUSP15, TLR8, SMC1A, CDC5L, BRD4, NOTCH1, HIC1, GRK2, LPIN2,
ASCL1, TREH, NHEJ1, PRKCSH, RFXANK, CPSF1, CCNK, PHF21B, FOXD3, GSTM2, PTPN6, GYS2, KMT5A, STIL, PTBP1, PURA, KIF25, CCN1, XRCC3, HP1BP3, HELZ2, NBR1, MEIOB, SGK2, NASP,
TARBP1, IQGAP2, CDCA2, SAYSD1, RPA3, TBL2, RFWD3, RHOBTB3, NDC1, AJUBA, DONSON, TUBA4A, RAD50, ZNF143, EXOC3L4, USP33, PPP1R13L, HNF4A, GAPDHS, POTEI, PERP, WNT4, CASP2, GTF2H5, CDC20,
ABCB1, BRCC3, TNKS2, PDXK, HDAC10, S100A6, H2AC13, E2F4, PDLIM4, MYC, HEXIM1, KIF23, ATF4, KEAP1, ADGB, CHCT1, DAAM2, HDGF, IRX4, ALDOC, PDLIM7, CABLES2, CCNJL, RECQL4, CREBBP,
PAK4, CCNG1, ANKRD29, EIF3K, ANKDD1B, DDX17, HEY1, DECR1, CAPG, PHKG1, PSMB7, SDHB, ANKRD20A1, PIK3C2B, TUBB1, MSH3, POU3F2, UPK2, ANKRD22, CALB1, EIF4E, MNDA, PDIK1L, APC, LRRC43,
FOXG1, RAD52, TDRD1, MSN, BUB1, HSPB2, TNFRSF10D, KDM5B, AKT2, SYNCRIP, SLC2A8, FBXL9P, UBAC1, ARPP21, PPIP5K2, EFCAB8, HSPA5, SLC2A13, VPS54, TTC32, SST, TOP2B, CDC27, H2BC14, H2BC1,
FBXO43, SLC2A6, UBQLN4, ACKR3, F10, PLS3, WNT2, ANKRD52, PER2, BMP2K, GDPD5, MCM2, GOLGA2, PUF60, LYN, PRKAG2, NUAK2, TDRD6, CCNI2, PBK, PALS2, PML, PASK, MYCL, TNFRSF4,
ARF6, PIK3C3, TOPBP1, SOCS2, KDM2B, PELP1, NFKB1, EPS15L1, MT1F, TONSL, TAF5, FBXO4, HNRNPA3, HSPA1L, ATF3, DIAPH1, CD38, ERH, HPGDS, ATG12, TICRR, PDS5A, MON1B, PTPN9, BCKDHA,
KLF6, H4C2, PTPRG, PTPRD, RPS6, H2BC12, UBE2A, RALA, HLA-E, MYH10, PTGER4, CDK5R2, CDK5, CAMKK2, TK1, EP300, CFLAR, HNRNPK, GAPVD1, NQO2, MLX, ESS2, CRK, BIRC7, SMURF1,
ASB8, TLR7, CRABP2, NFYC, CPEB1, DUSP22, GAS1, ALB, H4C15, MAP2K5, AKT3, ACAN, ATAD5, VDR, ANKRD18B, MKKS, CUL4A, CCL3, TP53INP1, ITPA, IKBKG, TADA3, WDR20, UBE2T, ANAPC16,
CAMK1G, IFT80, FBXL19, PRC1, RFC4, SPC25, GSK3B, CDC14A, KLHDC9, BCL2A1, ANAPC13, MCM3, HNRNPAB, TANC2, H3-3A, SMARCAL1, LRRC56, FYN, NEK7, HSP90AA1, MYO1B, KIF22, FRK, LTB, PRIM2,
H4C12, PKNOX1, BCL3, H2AJ, EEF1G, MAML1, CAT, PYCR1, H3C12, PTPN12, ANKRD18A, PSMD3, SRSF1, ERCC6, RAP2B, AURKB, FAN1, YBX1, ORC4, ILKAP, PAX7, RCC2, TSSK1B, DDX20, WDR62,
ZNF24, RBM20, ERCC2, RHOB, CHGA, HSPA4, GALK1, DDX6, LRRC61, IFT122, DNAH12, UBA3, GMPS, EXOSC10, TOB2, HBEGF, CD8A, RAD51B, NTS, IL17A, SPI1, SYCP3, GMIP, ORC6, SQSTM1,
RERG, VDAC1, DHFR, EZH2, RACK1, MCM6, EPS15, BUB1B, SAMHD1, PGP, CD86, LONRF3, ATM, MYBL1, SLC35F6, PDE4D, CSNK1E, DSCC1, C2CD5, CAST, MLH3, DDX24, CA2, HSPB1, ARAF,
FBXL14, CDCA4, ORC3, CALM1, SYNPO2L, SMC2, FSTL3, MAP3K20, ALX4, DCAF10, EPHB2, KIR3DL3, PLK2, GLI1, CTLA4, MAPK8, H2AX, AMPH, ENO1, PTPRH, SLC45A3, TSSK4, HTATSF1, GGT2P, CA4,
ASB2, PSMF1, DERL2, SUGT1, BBS10, KPNA6, PSMD11, DCAF11, PSMB4, RBBP7, MT1G, MCL1, BAK1, SPC24, KIF2B, ETS1, ZWILCH, STYXL1, H3C11, APPBP2, H2AZ1, ELAVL1, NRAS, AFP, PHLPP2,
KIR3DL2, ANK3, DTYMK, RHOXF2, HRK, LIG1, CCNT2, CDK10, TIMP1, SMAD2, PDLIM1, MPND, NUP98, DDIT3, DNAAF11, MGAM, SLC13A3, KLRC2, ASB18, PIAS2, SERPINE2, PDCD4, PGK1, MAP1A, TSSK6,
WNT1, TOP2A, PRKACB, WDR59, PSMB9, PPP3CB, VRK2, LOC102724560, HCFC1, CRB2, PSMD12, DNAAF4, THBS1, ECT2L, ODAD4, MT1A, H1-5, PIK3CG, CCNB1, HJURP, HINFP, MTRR, IL23R, SPICE1, PKMYT1,
U2AF2, RIPK2, CENPN, FOXH1, RAD23A, ERBB3, PIK3CD, DBF4, LARP7, ICAM1, UBE2D4, KIFC2, AKAP9, SASS6, POTEF, ABI1, GTF2H1, MAP3K3, PMAIP1, ANAPC1, GDF15, LIMCH1, FOXI2, KIF16B, PRKG1,
H3C6, CTNNB1, ANLN, PPP5D1P, SETDB1, PSMC1, CD69, CASKIN1, EP400, DUXA, SMAD5, HSPA1B, MAP2K7, TFRC, PDLIM2, RB1CC1, CCNB1IP1, PSKH2, CCT5, KIF12, DDX39B, RANBP1, NFKBID, RND3, FANK1,
EXO1, NR1D2, KAT6B, API5, MAPK11, H1-10, FOXS1, SLC45A4, HLTF, UBE2M, INCA1, SLC45A2, FOXQ1, E4F1, MT1E, ANK1, CANX, HUNK, RORB, UBE2D2, TGIF1, SRSF2, H1-0, RND2, TBR1,
TAF12, ARHGEF19, SNW1, DDX41, ELK4, GDE1, ANKRD16, MEF2D, KMT2E, DCT, CLNS1A, RIPK3, GINS3, SIRT5, OPTN, KLF10, DUSP9, CNTLN, P4HB, FOXD4L4, NEDD9, TUBA1C, CIMAP3, ARNT, VCP,
DICER1, POU5F1B, SCML2, TRA2B, STUB1, NRARP, PDE5A, ASB7, STK38, CDKN2B, EEF1E1, ASB16, TH, CTTN, VDAC2, BIN2, EIF4G2, NKX2-5, ATF2, ADK, PTPDC1, TSSK2, IRX2, FANCC, MOB3C,
MYF6, TNNT1, MTDH, FANCD2, PIK3R1, HDAC4, RRN3, SMAD4, NPM1, EML1, MRPL58, RAB8A, DUSP4, CHEK1, CDK11A, GRIN1, PPP2R3C, FMNL1, SMURF2, NME1-NME2, ANKRD54, TIMELESS, XIAP, DDX42, TNFSF10,
KLF4, SPDYE5, FABP4, GKN2, ITSN1, KPNA7, EML5, IGF1R, EGR1, COX4I1, HDAC11, PIN1, CCNC, CHKA, TPK1, PIGA, ATP2C1, TBP, NOS3, CEP290, ESPL1, UCHL1, RPSA, NUF2, TXK,
TMEM54, CDCA3, CAPN8, JAK1, RUVBL1, KIR2DL3, UBE2I, LDB1, MDM2, GMNC, SLC71A1, TARBP2, SOX2, PARP1, ACTL9, DNA2, H2AC16, RAC1, CALM2, DTL, MOB1A, RPS3, FGL1, LOX, ANKRD2,
GPX1, MYO9B, PKDREJ, H1-8, NR2F2, GAS2, NEDD4L, GSTP1, CSNK1A1, FCHSD2, SLC26A5, PRKAA2, HMOX1, CAMK1D, KMT2A, TRIM16L, MKNK2, GSR, IP6K2, ARID4A, NEUROD1, PPP1CB, HNRNPA2B1, NCAPG2, MXD1,
SPECC1L, ZAP70, TTK, PLEC, CHD7, ANKRD66, PTPRO, LMX1B, PIKFYVE, KIDINS220, CHTF18, CCNT1, ISL1, IRAK4, MMUT, HEPACAM, EPCAM, MYH11, PSMC5, UCP1, SNRPB, KIF5C, IFIT2, ARID1A, RAC2,
MMP3, KIF21A, KDR, FBXW8, TXNL4A, GJA1, KIF9, KAT2A, PITX3, PAFAH1B1, CHAF1B, ORC5, CDC25A, LRRCC1, DDX28, SGTB, LEPR, SYCP1, HDAC6, STARD9, RASL10B, KIF4B, LRGUK, PPM1G, BACE1,
PLK1, DMBX1, ANKRD28, H2AC12, MGMT, TGIF2, PYGB, MKX, ACTA1, PRL, NGF, KRT14, NACC1, TGIF2LX, H4C13, TUBGCP6, CASP10, MLH1, ASB15, LHX2, YY1, CCNE1, H3C10, CASP8, AKAP4,
CDKN2D, POLE, BOLL, PRMT1, APOC3, MCMBP, UBE2E3, MASTL, SETD1A, DLGAP4, IL6, PTPRA, ASB10, TYK2, LMNB2, NFIA, RAD51, TPH1, SMARCB1, MCIDAS, SMG1, SOD2, TTBK2, CKAP5, PNCK,
NACC2, BRWD3, WEE2, SIAH1, TXNDC9, CUL5, GSN, KIF5A, PTGER2, KLC4, CXCR4, GSC2, CDH3, ROCK2, MAPK14, SLC20A2, DUSP13B, H4C9, ILK, H3-3B, S100A4, DDX31, NME2, FZR1, ANKRD37,
CDK8, MYOG, CDK5R1, FGF3, STK40, BIRC3, EEF2, ASB3, E2F7, PAPOLB, TERT, UBTF, PHB1, RAP2A, HAX1, DEPDC1B, DNAJA2, ASB13, TUBB2A, PTPN13, KIR3DL1, FBXO39, ABCG2, CAMK2A, RAD51D,
HTT, DAPK1, DLG3, SMC5, H2BC12L, DUSP18, FOXB1, PAK5, TLR4, MOB2, ASB14, PTGS2, PLK3, PBX1, DYRK1A, PROP1, EXOC3L1, KIF18B, RPL14, HNRNPU, RPS27A, SHANK2, ITPKB, PABPC1, GATA2,
COPS6, PI4KA, TSR1, PPP1R12A, PTPRF, CHEK2, H3C13, ITSN2, FKBP15, NUDT12, RPE, PPP2R5C, CHAF1A, MAX, FBXL17, ANKRD42, BRCA1, IFNA1, RHOD, TRPC1, TNFSF11, TUBB6, CDC7, PDGFB, MCPH1,
UBE2K, CCL20, H2AC15, SOX17, CALR, CAPN3, IDH2, SENP6, XRN1, ACTG1, SRPK1, APAF1, EIF4EBP1, ACTB, ANGPT2, RAD54B, MAP3K14, CCNJ, RASL12, LAMA3, MT1X, HNRNPCL1, ALDOA, CX3CR1, THBS2,
PAIP1, LRRC46, RAD17, TRIM28, GGTLC3, WDR5, TXNRD1, STYX, PPP2R2D, NF1, BIN1, FOXO3, PTPRJ, SYCE2, ANKRD6, SOCS3, ACTN4, OXA1L, FBXL12, TBX2, NPM2, PPP2R2B, FIGNL1, PPP1R16A, SPAG1,
SPON1, SRRT, MPHOSPH8, IP6K1, MAPKAPK3, INCENP, ASF1B, DNHD1, FBH1, ABCG8, RPLP0, CSNK2A2, SPDYE2, RAP2C, BDNF, PTPRS, MT4, HBB, FOXO1, MATR3, YWHAB, RASL11B, MTHFR, DAZAP2, UBE2S,
RACGAP1, XPO5, DMPK, PITPNC1, ETNK1, HSF1, LPIN1, KPNA1, NEK2, BMAL1, UHRF1, GABPB1, STK16, DST, SPTBN1, EIF3F, SFN, TNS3, CDKN1B, PPIG, STOM, ARPC1B, TRPA1, TIMP2, PDK3,
BCL2L2, SRC, PPP5C, GPT, SGTA, NOTCH4, CIP2A, WDR76, WDTC1, CEP170, MT1HL1, ANKRD23, ATR, STAT6, H2AC17, TAGLN2, DMC1, RALY, PPP1CA, FOXD4, MYO9A, PHIP, RPS20, IRX3, KHSRP,
HBZ, RPL23A, KLRD1, SYNPO2, TOP1, PTTG1, MBP, DEK, ANKRD46, REM1, RHOJ, HNRNPDL, PTPN1, NKPD1, ANKS4B, TP73, CASP7, BRCA2, DIRAS3, MLLT3, HMGB1, TSSK3, UHRF2, TCF7L2, TTC12,
ITGB7, ALX1, CARM1, ING5, MAP1LC3B, CHD3, ACE, PDX1, CTSG, EHMT2, CDX2, PHB2, APOE, CCT2, HSPA2, CDH1, USP7, RAD51C, TSPYL2, IRAK1, NAE1, PPRC1, INSIG1, ARHGAP45, SNAI2,
DUSP1, LARP4, PAK2, DUSP29, KLRK1, FST, CDCA7, PRDX3, EXOC8, CDH5, WRN, LIMK1, MYBL2, CAMP, PCBP4, H4C6, DCK, INS, SYP, CHGB, PEBP1, NCAPG, SUV39H2, PGGT1B, HDAC8,
RFC2, LRRC23, OTP, GADD45GIP1, EML6, LTBR, MEF2C, RAG1, PIAS1, IFT43, NFKBIB, BRD2, NEDD8, AR, FOXC1, PSMB5, DDX10, SGK1, RFC1, DSP, HMGCR, JAK3, CAPN12, MARCKS, FOXN1,
RAC3, PTTG2, KIF11, PIM2, CASKIN2, UBA2, KIF14, PPP2R5E, TP63, SYNJ2, AXIN1, GADD45A, CTSB, MAP2K3, POLQ, BABAM2, RAPGEF1, PTMA, FBXL2, TTC31, KRT5, ANKRD20A2P, TXNL4B, PPP1R16B, FGF4,
SLIRP, GABPB2, EIF5, SREBF2, GNB1L, AURKC, TXN, HACE1, FOSL1, ZNF367, ITPKC, MAPK7, MARS1, RBL1, IFIT1, GOLPH3, DDX46, DHX9, CCL2, IDH1, KIFC1, CASP8AP2, PDK4, CDC20B, PTCH1,
POLD3, PRDX1, ASB4, ANKRD60, TRMT13, NCAPD3, DUSP7, GSTZ1, BORA, MOK, FOXP3, KIF20B, E2F8, UBE3A, MMP2, FOXD4L6, BARD1, SUN1, SIN3A, POLI, HACD1, MAP2K6, MLF1, PSMD2, H2BC21,
MAPK15, LTA, PITX1, MECP2, CBX2, WDHD1, DDX27, PPEF1, WWP1, H2AZ2, PPP2R5A, SKA1, CEBPA, CDK13, ESD, TARS2, E2F1, CKS1B, CD9, H3C1, DOT1L, MAPT, CCNA1, PSME3, HNRNPCL2,
RAD54L, TMTC1, CHD4, RNF157, KDM6A, WDR77, PIK3C2A, BAG3, ETV4, HMGA2, TRIP13, RPS2, CNOT1, FBXO5, RPL26, ZEB2, MAPK13, TYR, CAPN10, DIAPH3, SMC1B, DUSP2, HRC, MEPCE, CLIP4,
DHX32, HEATR6, DIS3, GOT2, MUS81, FOXC2, PLAU, DMTF1, CHD9, H2BC13, TROAP, PKM, TUBD1, OFD1, ANKRD50, RHEB, DIS3L, DDX56, GPR149, PPA1, LRR1, IMMT, POTEJ, FOXF1, TP53,
NR1I2, CTCF, MAP2K1, EPHB4, TMTC2, FKBP1A, PIK3C2G, H2BC9, PPP3R1, IGF2, RAG2, RHOV, MOB1B, ESR1, PATJ, NEMP1, BRSK1, RAP1A, RORA, TTC19, DIRAS2, TGFA, AARS2, PTPRE, RPS3A,
CDH2, H4C11, H2BC15, FOXR1, CCDC144A, SIX1, SMARCA4, CEBPG, TTC4, PIM1, PDK2, UTP25, TFDP1, STAT4, LAMA5, TLR3, TTF1, SPEN, LCP1, GEN1, SKA3, MKI67, USP10, ANKRD17, PAX3,
OGT, SLC20A1, CYP1A1, CTCFL, SNAI1, POTEE, TCF20, HERPUD1, LMO7, CHKB, NFKBIZ, EXOC3, IL2, ANKEF1, TSC2, FBXO44, GATA4, H4C8, CTSL, SREBF1, ANKRD26, MDK, CD4, GLUD2, KPNA5,
PI4KB, KIF2A, TNS1, VPS72, SERPINA5, NEUROG2, SEPTIN7, CUL7, TNFRSF13B, TMEM250, RASL10A, TGFB1, CCL5, ADRB2, UBD, STAMBP, HSPE1, ABCG5, IL2RA, LIN54, RBKS, ANKDD1A, NUDT3, KLC3, RHOXF1,
MS4A3, TP53I3, ZSCAN1, SLC2A10, UBE2C, NUP153, SALL4, STK24, PITPNB, ANKRD9, CXCL1, NTRK1, ACVR1B, ELF4, PDLIM5, MAK, KIF21B, IL4, GBE1, POLM, PHRF1, NCAM1, MYF5, DAB2IP, IRX6,
TCERG1, SDC1, CDK4, MECOM, NIM1K, GADD45B, PER3, ORC1, SPO11, MYH6, FOXA1, PTH, HINT3, TYMS, LDHA, RBM4, JAG1, DUSP16, NF2, DLG5, ZNF217, BCL2L11, IL1B, VEGFC, SUV39H1,
NR3C1, LRRK2, PSMB10, SYK, CHD1, AATF, XBP1, MIB1, KIF26B, BIRC6, NOTCH2, HNRNPD, STAMBPL1, PRKAR1A, NCOR2, MIS12, SPHK1, E2F6, TRIM45, MYOD1, H2AC6, IFIT3, MAPK12, SUMF2, PECAM1,
IQGAP3, SYCP2, EP400P1, RPS15A, FOXD4L1, CYS1, AGRP, CCNB3, CDKN2A, METAP2, TECR, CD68, INVS, TERF1, GORASP1, SMAD7, CXCL12, UBQLN1, ABTB1, NOTCH3, H3C7, PSMB8, TUBG2, POLE3, HPRT1,
LATS2, PIDD1, PPP1R27, SPDL1, CEBPB, PLG, XRCC5, RAB3IL1, NFKBIA, PAPOLG, MACROH2A1, RPA2, GTF2B, PTPN4, DAP, FEN1, CDK1, RPL22, IL7, FGF13, XPA, SEMA4F, NR5A2, DRC3, PSMA7,
POC1A, PIM3, DMD, PPM1D, FOXD4L5, ANKRD30BL, STAC, GLMN, SETD2, FKBP5, KIR2DL4, BCKDK, KPNA4, PPP2R5D, PSMD5, RELA, TUBB, HSPA1A, CDC37L1, PMS2, TGFB2, PRKAR2A, PSMA5, PTPRT, DUSP8,
FOXA2, CDC34, RHD, HSPA8, KIF1C, GIPC3, DDB2, IGF2BP1, ANKS3, ANKRD27, POLR2F, TYRP1, NSF, TRIB2, BTG2, SUCLG2, MTHFD1, CTR9, POLL, PPP1R26, WNT5A, WDR83, PITPNM3, ANKRD30B, SPDYE6,
HSPA14, FEM1A, SERPINE1, PARP10, TPO, QNG1, DDX55, MAPKAPK2, MYSM1, CASK, UFD1, GREB1, MLANA, DGCR8, HNRNPC, KDM1B, SCG2, RNF168, STK3, RBM3, SMARCA5, CEP350, SUMO1, MAP3K8, ATRIP,
RAD1, PTPN22, RPS6KB1, ROCK1, LRP8, FBXW10B, RAP1B, KLK3, DLGAP1, RAB14, GGA1, HSPD1, IP6K3, SCN5A, ISG15, IL10, REST, MEF2A, UBE2D1, POLD2, ITPR1, TP53RK, E2F5, CCND2, KANK1,
HSFX1, RBM43, LDB3, RASD1, H1-2, SF3B1, MRAP, CDC42, UROS, MSI1, FANCF, CNOT2, SEPTIN2, CLSPN, PRKX, CFL1, AZU1, ATE1, TTC24, NWD1, SHCBP1, TGFBR2, CCNA2, FOXD1, EIF2AK3,
CETN3, PPP2R3B, PPIP5K1, CTPS1, HOXA10, CNTN2, SIRT7, PAK3, ESPNL, HDAC7, DDX5, HAUS6, RARS1, EPO, CETN1, ANKRD20A3P, IGLL5, PTS, ERBB2, MT2A, BAG1, CDKN1C, CTSD, ABL1, ERCC4,
CDK20, SEPTIN1, SP1, IL17F, KDM1A, THUMPD1, DDX11, CCN2, SPRY2, VCL, RELB, AHSG, MGST1, CIB1, RCC1, STK38L, ANKRD36, PPP1R11, ANKS6, CPLANE2, PALB2, IGFBP1, H3C15, FURIN, FANCG,
CTBP1, CD24, EID1, SULT1E1, PTPRN, STAT5A, BIN3, CCND3, USH1G, POLB, PSAT1, WDFY1, MAP2K4, PTEN, PCLAF, COP1, PRKAG1, ODC1, PRMT6, RAB3IP, CCNO, KITLG, IFIT1B, CENPK, ARX,
SPDYA, KIF3A, ANKS1B, TUBG1, S100B, SPDYE3, ANKAR, DNAH7, KIF7, EGLN2, KIFC3, HMMR, KANK3, TBL1XR1, TPTE, ULK3, EML2, CAMK2D, RBM8A, RRAD, ITGB1, SEPTIN5, TFF1, WDFY2, CTU1,
KDM2A, SLAIN1, ANAPC5, ARHGAP11B, GTF2H4, DLGAP5, DDX51, ACTN1, CCN3, RPS16, FKBP1C, IFNAR1, EVPL, FOS, DNAH2, RPRD1B, HBA2, RFC3, CCNL2, HASPIN, HES5, FADD, ANKRD53, MLST8, CSF1,
IKBKB, MSH6, FGF2, PTPRU, NUAK1, FBXO24, HFE, RAD21L1, GIPC1, HACD2, PSMC2, JUND, ITPKA, SMN1, CNTRL, LIN28A, NOP2, TGM5, H3-4, BECN1, FBXW10, SOS1, EIF4A3, RIT2, ANKRA2,
MLIP, BABAM1, CISH, ID3, RGCC, MEIS2, H4C5, IRS2, CEP55, H2AC11, CAV1, DSG1, ANKRD49, FKBPL, DSG3, SPAG6, SNCA, PLK5, TNF, RINT1, KIR2DL1, G6PD, PPP6C, SPP1, DRGX,
CCP110, KPNA2, AGO1, CALM3, ARPP19, FOXM1, PSMD7, H3C4, PTPN20, COIL, MT1H, TNS2, CTDNEP1, CENPH, FBXL3, STAT2, EXT1, PRRX2, STAT3, OGG1, CENPE, MAPKAPK5, LPXN, ETV7, RPS6KA1,
PSMB1, TOP1MT, FBXL6, BLK, DNAH9, CDK7, FANCI, DNAH3, SEBOX, STK4, EGFR, RIPK4, KLF5, NFE2L2, WNT11, JAG2, FASLG, TOB1, ANK2, NELFB, POLR3H, MYO5A, CDK5RAP2, SUMO4, ANKRD65,
G6PC1, FOLH1, KLC1, DDX50, HESX1, CCNY, PHLPP1, TMPRSS2, NR1D1, TUBGCP2, FLII, ENG, UBE2D3, MNT, UBE2G1, MNAT1, SPART, FOXP1, PARP2, BCLAF1, CAPN9, CRY1, SIRT4, MUTYH, STK39,
FBXW11, FBXL22, CYP1B1, FBXL16, HSD11B2, ZBTB33, BMP7, ZCRB1, MEOX2, LHB, DNAJC9, CTTNBP2, NPAT, NUDT21, RBFOX3, EML4, DYNC1H1, TTC28, CLU, ANKFY1, CDKN2C, DIS3L2, RYR2, HACD4, DAPK3,
PIK3CA, MAPK1, TRIM27, KIT, IGFBP7, PALM, HNRNPA0, CORO1A, HELLS, HACD3, HSF2, MED21, CD19, HRAS, KANK4, TFDP3, ADSS2, RAD23B, KDM3A, POLA2, RELN, RMI2, ANKRD30A, VWF, PTPN3,
RBMS1, PSMD10, ARHGAP19, NKX6-2, SOS2, ENSA, H2BC11, LHX9, BBS4, LHX5, AKT1S1, TOMM34, UMPS, SND1, TIPIN, PPP4C, PPP1R12B, POMC, MND1, MET, LIG4, IGF2BP3, ELP3, HUS1, MCM10,
REL, CEP76, RBM34, HSP90AB1, PODN, H2AC25, CPSF3, TAF1L, PIF1, CAPN1, KIF3C, TRAP1, PDK1, ADCY10, HDAC5, BCL2L10, PTPN7, SMARCA1, CASP1, STK33, DROSHA, TRNAU1AP, ATMIN, UIMC1, TWIST1,
LMNB1, OSGIN2, BCR, BMP4, SNCAIP, SLBP, EEF2K, BMP1, CORO1C, ZNF667, GATA3, VEGFA, AHR, TPT1, CSNK2A1, RRAS2, DNAJA1, SEPTIN4, SAPCD2, RPA1, TENT2, HBA1, TAF5L, ANKRD1, LRRK1,
FOXI3, CAPN5, H2AC20, ISX, UBA1, FASN, USP28, TNFAIP2, DNMT1, MAPRE2, FBXL7, PSMA2, H3-7, DIABLO, UAP1L1, H4C7, SHOX, FOXE3, TUBGCP3, CSNK1A1L, BRAP, FOXJ3, RECK, ASB5, HBE1,
ASZ1, SIRT2, SETD7, TEP1, PTPN2, PSMB6, SH3PXD2A, ID2, NEK6, DPM2, PTPRQ, PTPN5, ANKHD1, WTAP, RANGAP1, PLCG1, SP2, PAK1, PSMA6, GTSE1, CEP97, DUSP23, SSU72, OIP5, EIF4A2,
IMPDH2, RAD21, RNASE1, SMTNL2, MOB3B, NPHS1, KMT2D, NFYB, EPM2A, PPP2CA, HSPA9, KHDRBS1, ANKRD39, DNAJB7, MCM9, GSTT2B, CKS2, MIS18BP1, STK32B, ANAPC7, DACH1, CUL1, ERCC5, ACLY, ATF1,
VCAM1, FGFR1, KRAS, RNASEH2B, PAX6, ANKRD44, SNRPA, SFI1, DNAJA4, LHX6, PIMREG, NR2F1, DCAF1, ACTL6A, RPS25, PTPRR, KNTC1, FOXB2, ITK, STOML1, CTRL, MAP3K19, INPPL1, MAPRE1, CENPV,
UQCRFS1, ANKRD55, UBC, CHM, FMN2, RNF212, BCL11B, DNAH11, MMP1, ISL2, PPP2CB, CCNH, SI, HSFX2, PTPRN2, SIRT3, GART, SIN3B, CHFR, EPHA2, SLC2A2, ANO1, PPIB, CDC25C, TCHP,
NAIP, PTGDR, CDC37, PCBP2, ARMC1, PDIA3, HK2, TPP2, KIF1A, ADNP, SLC25A16, GSTM1, ZNF146, KLC2, ASB1, RNF20, REG1B, KIF3B, EIF1B, PFN1, RAD51AP1, TGFBR1, HK1, POLA1, SAE1,
EIF3I, ANXA2, LMO3, PSMD8, RBBP8, YWHAG, HGF, PAICS, TNKS, MTOR, AHCY, HINT2, SAA1, TP53BP2, THEM4, TUBA1B, HIRA, TGFB1I1, BAZ1B, ANKMY2, FOXI1, NFKB2, MDC1, SMN2, PSTPIP1,
SHOX2, FOXP4, BRSK2, PSMC6, ANXA1, IKZF4, FABP5, DNAJC6, RANBP2, FBXL15, CA9, IHH, TRH, STAT1, DNAI4, PRKCI, SET, CBY2, ANAPC4, UBE2V2, BMI1, GRB2, DUSP28, DDX23, RPL11,
UBB, DNMT3B, LSM10, NTRK2, AICDA, PSTPIP2, LRRC59, ELN, PTK6, ZFAND4, MAPK6, KLF2, SRSF10, SKP1, JUNB, DUSP10, RUVBL2, LEP, PTK2, STK32C, RAF1, DNAL1, H2AC18, FOXA3, LMX1A,
LIN37, IGHV4-38-2, ATRX, IKZF1, GTF2H2, FN1, PSME2, EED, TCF19, CNOT7, CLN3, BIVM-ERCC5, KIF17, PPP2R5B, LONRF2, ALDH1A1, LDB2, KIF1B, CIAPIN1, RTL10, DDX47, TBC1D4, NWD2, SLC13A5, AREG,
EI24, DDX53, SOX9, SMYD2, TPR, NBN, CDKN3, LRRIQ1, EBNA1BP2, BRAF, RUNX3, ZWINT, TDRD5, PRR11, LCK, CDC6, HOXA9, ABCC2, SUPT6H, KLF9, HAS3, WDR86, CEP164, PEX10, LRRC4,
PSMA3, FRMPD2, DUT, PKD1, CASP3, DAND5, YAP1, H1-6, GMNN, LHX1, TOP3A, H2AC4, COX18, NME1, IGF1, NUMA1, RBPJ, CPE, UBE2B, HMGB2, KLHL20, YEATS2, HNRNPA1, CDKN1A, H2AC1,
KAT2B, ATP6V1A, LIN52, MED1, HELB, TNFRSF1A, OLIG2, AURKA, RNF123, CAPN2, NIN, CALU, HSP90B1, HNRNPA1L2, RRAS, FGF1, PDIA4, CCNB2, USP1, SMC6, SLC39A7, ATP7A, FBXW5, PPAN, DNMT3A,
FOXJ2, NPHP3, NUDT5, PSMD4, ZNF350, UACA, DAXX, SUMO2, PHF8, TLR2, KDM4A, HEMGN, CACUL1, CEP152, PPP2R2C, PTHLH, LRRIQ3, ATIC, H3C3, DDX39A, NET1, CSF3, ESX1, HINT1, H3C8,
CSNK1D, KLKB1, KATNAL2, DUSP19, TRAIP, ETS2, REM2, PCED1A, ITGAM, CAMKK1, TPH2, MRE11, PRKAG3, LEF1, CSNK2B, UBE2E1, KIF13A, FLNA, CSDC2, JARID2, C5orf22, PTGES3L, IPMK, UCN, ACTA2,
AXIN2, PROM1, ZEB1, GAK, TDRD15, CHN1, ATF6, PPEF2, IL15, LMO1, PCNA, ANKRD10, ABRAXAS1, AKT1, KIF27, SIRT6, SYMPK, PUM2, TBC1D31, MYT1, SLC2A1, SNRPE, DDX49, RPS4X, KMT2B,
MAPK3, PLP2, AIFM1, VRK1, CBFA2T3, FOXK2, MCMDC2, PPP1R12C, KIF19, DUSP14, SLC45A1, XRCC6, FOXL2, POLR1A, PRKACG, CBARP, CDK2AP2, STMN4, TAF9, GGCT, YES1, CDH17, INO80, CCNYL1, INF2,
CCT3, RYR1, YWHAH, CAPN15, TPPP2, CINP, RASL11A, AP2B1, MAD2L1, TBL1X, CENPF, POLE4, PPARGC1A, PRLR, SPDYE1, CCNP, DDB1, TEN1-CDK3, MELK, DNM1, F2, LHX8, CAPN7, PSMA4, ARHGDIA,
STK25, GYS1, H4C16, HDAC9, FOXN4, ACSL1, PHF21A, TCOF1, HMGB3, LARS1, GABRA1, CNPPD1, FANCE, FOXN2, ANKRD63, STK26, PXN, PKNOX2, SMAD6, PTPN11, ERCC6L2, RTN4R, MOB3A, DNM2, TXN2,
TDRD7, EIF4G1, ENDOG, LMO4, DNM1L, ANKRD7, DDX4, NUMB, NFATC2IP, TPST2, KIF15, PKN3, WDR33, CILK1, TCF3, FBXW9, BAX, CDK3, PSMC3IP, ACTG2, DUSP5, DNASE1, NSD2, ACTC1, FLT1,
BCAR1, NCOA3, SLF1, NTRK3, CIT, TPTE2, BBC3, WDR18, CHD8, ITCH, TCF4, DLG2, DHODH, NPDC1, DDX54, GLI2, WFDC1, CABLES1, HAS1, FEM1B, RBMS3, CDK9, BIRC2, ZRANB3, SUZ12,
SRF, LBR, SPAG5, CENPW, PEA15, ABCC1, MCM7, INSIG2, RPS5, FOXR2, H1-4, TMPO, RBL2, MAD2L2, APPL1, UBE2N, DDX43, EML3, OCM, IQGAP1, SHMT2, NEDD4, SUMO3, DNAH17, CKAP2L,
GGT1, SH3BP5, NCF1, GDPD4, H2BC3, VRK3, STMN2, SPDYC, FBXO28, RXRA, GUK1, CCNF, CRKL, PTPRK, TSC1, ZNF185, EXOC3L2, UBA52, ESR2, PSKH1, DLG4, TXNIP, SH3PXD2B, LRRC8B, ESCO2,
ECT2, WDR37, DKK1, TLR5, ING3, PSMC4, DDX1, RECQL, STK11, EZR, SOD3, AURKAIP1, ZHX2, RASD2, CIRBP, GALK2, SIRT1, PPP1R7, DDT, POLR3A, PGR, RCHY1, PCDHA9, FLCN, PRKDC,
G2E3, FOXD4L3, TMTC3, H2BC17, NCOA1, BRD3, CARD10, ID4, ALK, NES, CAMK2G, TNFRSF10B, H4C3, NFIL3, NCAPD2, BLM, MMP13, PPP3CA, ANKRD20A4P, BTK, CAPN6, PI3, FOXO4, H3-5, TTC16,
H1-3, KLRC1, NEXN, CARD11, CHN2, FBXO16, DHH, TCEAL1, SMARCA2, XRCC4, KIF2C, GSTM4, RASSF5, PTPRC, RAB5B, MAPK9, ORC2, CAPN14, MED12, PPP1CC, SMC4, RAN, H3C14, EIF4ENIF1, PKP3,
FAS, NANOG, LATS1, TACC3, CCT7, RERGL, BCL2L12, BRD1, LMO2, MYCN, KATNAL1, BCCIP, FOXN3, CDT1, TENT4A, PIK3CB, CDC23, HOPX, TDRD12, CIZ1, KIF6, ING1, CCNQ, DNAH6, FHL2,
FBXW7, MOS, PUM1, HIF1A, RAI14, BHLHE41, MSH2, PHKA2, SUPT5H, KIF4A, DDX3X, ABL2, NEK9, TRADD, IFI35, RPA4, FHIT, KCTD19, MMP9, GATA1, ELANE, BTRC, LSM11, EME1, ELSPBP1,
MED17, PTGES3, PSMD6, GIPC2, RNASEH2A, KIF24, TUBA1A, DEPDC1, RBX1, ZBTB7A, MAGI3, GFAP, CYCS, YWHAZ, MCM4, CDK11B, ANAPC10, PTF1A, LMNA, E2F3, KDM6B, CYP19A1, IFT88, TPI1, MX1,
DEFA1B, PSMD1, RPS19, KANK2, IFT25, PDZD2, PDPK1, SHPRH, FBXO7, PTPN23, PIAS4, SHANK1, PLA2G2A, DUSP21, ADAM17, PSMB2, BIK, NOXA1, H1-1, MTPN, FGF19, WEE1, STAT5B, NFYA
